Hypoplastic Left Heart Syndrome 1
Rattus norvegicus, Rat Genome Database disease ontology annotations

Identifier: DOID:9009087
Synonyms: HLHS1
Parent terms: is a hypoplastic left heart syndrome
Evidence codes: ISO sequence orthology

Genes annotated directly (1):
- Gja1 (gap junction protein, alpha 1): ISO from ClinVar PMID:11470490
